Organism: Homo sapiens
Source: Enrichr library lncHUB lncRNA Co-Expression
Set type: genes whose expression correlates most with the named gene across public RNA-seq samples
Resource: https://amp.pharm.mssm.edu/lnchub/

Genes (100):
- NEK9 (NIMA related kinase 9)
- BGN (biglycan)
- ADAMTS2 (ADAM metallopeptidase with thrombospondin type 1 motif 2)
- CD248 (CD248 molecule)
- OPN1SW (opsin 1, short wave sensitive)
- ADAM19 (ADAM metallopeptidase domain 19)
- FSTL1 (follistatin like 1)
- CD276 (CD276 molecule)
- PAGE3 (PAGE family member 3)
- CERCAM (cerebral endothelial cell adhesion molecule)
- TMEM158 (transmembrane protein 158)
- COL6A1 (collagen type VI alpha 1 chain)
- MSANTD3 (Myb/SANT DNA binding domain containing 3)
- PAGE5 (PAGE family member 5)
- LGALS1 (galectin 1)
- PLAUR (plasminogen activator, urokinase receptor)
- MRC2 (mannose receptor C-type 2)
- EMC1 (ER membrane protein complex subunit 1)
- CGB2 (chorionic gonadotropin subunit beta 2)
- P4HA2 (prolyl 4-hydroxylase subunit alpha 2)
- HTRA1 (HtrA serine peptidase 1)
- HHIPL1 (HHIP like 1)
- P3H3 (prolyl 3-hydroxylase 3)
- COL5A2 (collagen type V alpha 2 chain)
- LRRC17 (leucine rich repeat containing 17)
- HS3ST3A1 (heparan sulfate-glucosamine 3-sulfotransferase 3A1)
- CALU (calumenin)
- P3H1 (prolyl 3-hydroxylase 1)
- COL5A3 (collagen type V alpha 3 chain)
- PLOD1 (procollagen-lysine,2-oxoglutarate 5-dioxygenase 1)
- NFE4 (nuclear factor, erythroid 4)
- PCOLCE (procollagen C-endopeptidase enhancer)
- RTL3 (retrotransposon Gag like 3)
- COL6A3 (collagen type VI alpha 3 chain)
- SACS (sacsin molecular chaperone)
- CGB1 (chorionic gonadotropin subunit beta 1)
- OLFML2B (olfactomedin like 2B)
- TPM4 (tropomyosin 4)
- COPZ2 (coat protein complex I subunit zeta 2)
- TGFB1 (transforming growth factor beta 1)
- COL5A1 (collagen type V alpha 1 chain)
- FAP (fibroblast activation protein alpha)
- SCARF2 (scavenger receptor class F member 2)
- POFUT2 (protein O-fucosyltransferase 2)
- SPHK1 (sphingosine kinase 1)
- MXRA5 (matrix remodeling associated 5)
- COL1A2 (collagen type I alpha 2 chain)
- SERPINE1 (serpin family E member 1)
- FKBP7 (FKBP prolyl isomerase 7)
- COL1A1 (collagen type I alpha 1 chain)
- SNAI2 (snail family transcriptional repressor 2)
- CHSY3 (chondroitin sulfate synthase 3)
- NID2 (nidogen 2)
- PDCD1LG2 (programmed cell death 1 ligand 2)
- TEX29 (testis expressed 29)
- MMP14 (matrix metallopeptidase 14)
- SRPX2 (sushi repeat containing protein X-linked 2)
- CMTM3 (CKLF like MARVEL transmembrane domain containing 3)
- ITGA11 (integrin subunit alpha 11)
- PPP1R18 (protein phosphatase 1 regulatory subunit 18)
- CTHRC1 (collagen triple helix repeat containing 1)
- GPX8 (glutathione peroxidase 8 (putative))
- P4HA3 (prolyl 4-hydroxylase subunit alpha 3)
- CHSY1 (chondroitin sulfate synthase 1)
- MAFB (MAF bZIP transcription factor B)
- RCN3 (reticulocalbin 3)
- TRAM2 (translocation associated membrane protein 2)
- MMP2 (matrix metallopeptidase 2)
- TICAM2 (TIR domain containing adaptor molecule 2)
- ADAMTS12 (ADAM metallopeptidase with thrombospondin type 1 motif 12)
- TIMP2 (TIMP metallopeptidase inhibitor 2)
- LOXL1 (lysyl oxidase like 1)
- IGFL3 (IGF like family member 3)
- LOXL2 (lysyl oxidase like 2)
- ACOT9 (acyl-CoA thioesterase 9)
- ADAM12 (ADAM metallopeptidase domain 12)
- COL6A2 (collagen type VI alpha 2 chain)
- PLPP4 (phospholipid phosphatase 4)
- COL16A1 (collagen type XVI alpha 1 chain)
- APCDD1L (APC down-regulated 1 like)
- COLGALT1 (collagen beta(1-O)galactosyltransferase 1)
- CCN4 (cellular communication network factor 4)
- MYH9 (myosin heavy chain 9)
- PAGE2B (PAGE family member 2B)
- ANGPTL2 (angiopoietin like 2)
- RUNX2 (RUNX family transcription factor 2)
- C5orf46 (chromosome 5 open reading frame 46)
- SERPINH1 (serpin family H member 1)
- SSX1 (SSX family member 1)
- AXL (AXL receptor tyrosine kinase)
- IKBIP (IKBKB interacting protein)
- BMP1 (bone morphogenetic protein 1)
- CGB3 (chorionic gonadotropin subunit beta 3)
- ITGA5 (integrin subunit alpha 5)
- PTGFR (prostaglandin F receptor)
- FTSJ1 (FtsJ RNA 2'-O-methyltransferase 1)
- EMP3 (epithelial membrane protein 3 (MAM blood group))
- TUBB6 (tubulin beta 6 class V)
- SEC23A (SEC23 homolog A, COPII component)
- POSTN (periostin)

Gene set: LINC01583
